# CREB5 (cAMP responsive element binding protein 5)

Organism: Homo sapiens
Source: DoRothEA, low-confidence levels D and E
Confidence scale: A (highest, curated) to E (lowest, predicted from motifs or co-expression)

Confidence D, negative mode of regulation (6):
- TNFRSF11B (TNF receptor superfamily member 11b)
- STAT1 (signal transducer and activator of transcription 1)
- LGALS3BP (galectin 3 binding protein)
- LY96 (lymphocyte antigen 96)
- RASGRP3 (RAS guanyl releasing protein 3)
- RDX (radixin)

Confidence D, positive mode of regulation (12):
- BDNF (brain derived neurotrophic factor)
- MX1 (MX dynamin like GTPase 1)
- ATP6V0E1 (ATPase H+ transporting V0 subunit e1)
- DGKG (diacylglycerol kinase gamma)
- ZNF516 (zinc finger protein 516)
- TGFBR3 (transforming growth factor beta receptor 3)
- PTGER4 (prostaglandin E receptor 4)
- MAPKAPK3 (MAPK activated protein kinase 3)
- CFB (complement factor B)
- CXCL8 (C-X-C motif chemokine ligand 8)
- VEGFC (vascular endothelial growth factor C)
- POU1F1 (POU class 1 homeobox 1)
